Phenotype: broad specificity oxidative DNA demethylase activity
Species: Danio rerio
Database: ZFIN single-gene phenotypes, by affected structure or process
Description: Catalysis of the reaction: a methylated nucleobase within DNA + 2-oxoglutarate + O2 = a nucleobase within DNA + formaldehyde + succinate + CO2. Catalyzes oxidative demethylation of the DNA base lesions N1- methyladenine, N3-methylcytosine, N1-methylguanine, and N3- methylthymine. Can also act of RNA.
Identifier: GO:0035516
Synonyms: 2-oxoglutarate-dependent DNA demethylase
Parent terms: is a 2-oxoglutarate-dependent dioxygenase activity; is a DNA demethylase activity
Aspect: molecular function

Genes whose perturbation gives this phenotype (1):
- tet2 (tet methylcytosine dioxygenase 2): (disrupted) AB + MO1-tet2 ZDB-PUB-140303-33
